microRNA set: NONHSAG048787
Species: Homo sapiens
Database: miEAA, NPInter mature

microRNAs (11):
- hsa-miR-216a-3p
- hsa-miR-223-3p
- hsa-miR-329-3p
- hsa-miR-330-3p
- hsa-miR-335-3p
- hsa-miR-34a-3p
- hsa-miR-362-5p
- hsa-miR-3681-3p
- hsa-miR-377-3p
- hsa-miR-485-3p
- hsa-miR-539-3p
